# PMC2628394__F15

Organism: Homo sapiens
Source: Harmonizome dataset PFOCR Pathway Figure Associations 2023
Set type: pathway

Biological network representing the schizophrenia p-value ranking (Pathway Figure Optical Character Recognition, )

Genes (10):
- ABCG2 (ATP binding cassette subfamily G member 2 (JR blood group))
- ANPEP (alanyl aminopeptidase, membrane)
- CEACAM5 (CEA cell adhesion molecule 5)
- EIF4E (eukaryotic translation initiation factor 4E)
- EMX2 (empty spiracles homeobox 2)
- HIF1A (hypoxia inducible factor 1 subunit alpha)
- HLA-F (major histocompatibility complex, class I, F)
- NR4A3 (nuclear receptor subfamily 4 group A member 3)
- RXRA (retinoid X receptor alpha)
- SOX9 (SRY-box transcription factor 9)

Study: PMC2628394
Link: https://pfocr.wikipathways.org/figures/PMC2628394__F15.html
